Organism: Homo sapiens
Source: Harmonizome dataset DisGeNET Gene-Disease Associations
Set type: disease
Association: gene-disease associations curated from genetic association studies
Measurement: genetic association by data aggregation from genome-wide association and other genetic association studies

Genes (25):
- TP53 (tumor protein p53)
- NBAS (NBAS subunit of NRZ tethering complex)
- ALAD (aminolevulinate dehydratase)
- CA12 (carbonic anhydrase 12)
- ASIC5 (acid sensing ion channel subunit family member 5)
- TNF (tumor necrosis factor)
- SCNN1B (sodium channel epithelial 1 subunit beta)
- SELENBP1 (selenium binding protein 1)
- MPO (myeloperoxidase)
- SYT1 (synaptotagmin 1)
- IL2 (interleukin 2)
- GORASP1 (golgi reassembly stacking protein 1)
- IL1A (interleukin 1 alpha)
- NR3C2 (nuclear receptor subfamily 3 group C member 2)
- REN (renin)
- POMC (proopiomelanocortin)
- SCNN1A (sodium channel epithelial 1 subunit alpha)
- LBR (lamin B receptor)
- WNK1 (WNK lysine deficient protein kinase 1)
- GH1 (growth hormone 1)
- SCNN1G (sodium channel epithelial 1 subunit gamma)
- RELA (RELA proto-oncogene, NF-kB subunit)
- HMBS (hydroxymethylbilane synthase)
- MARS1 (methionyl-tRNA synthetase 1)
- LMNA (lamin A/C)

Gene set: Pelger-Huet Anomaly
OMIM mapping confirmed by DO. [SN]. (Human Disease Ontology, DOID_9631)
Link: https://www.disgenet.org/browser/0/1/0/C0030779
